MEOX2 (mesenchyme homeobox 2)
Homo sapiens, ChEA3 tissue library, cervix

Content: genes co-expressed with the factor in samples of this tissue

Co-expressed genes (300):
SALL2, SMO, ZNF608, PRICKLE1, CXXC4, KCNC1, RP11-566K19.5, TP53TG3, MLIP, SLC7A3, SOX5, KCNQ2, AC090774.2, PI15, ATP6V0E2, RP11-746M1.2, ERICH2, TTC3P1, TSPAN33, SEPTIN3, APBB2, SOSTDC1, CYP4F22, LRRC4B, KCNJ4,
HOXB4, SELENON, RP11-344E13.1, ZFHX4, ZNF853, GRIK3, SNRPCP3, RP11-146E13.5, ATXN3L, MAPK8IP1, RP11-611L7.2, GS1-600G8.4, TMEM98, UNC119B, HOXB2, RP11-554D14.4, ARHGEF25, MOCS1, CACNA1H, RFPL2, SLC22A31, GRIA2, RHOXF1P3, ENHO, ZNF32,
GALNT11, FERD3L, KIF5A, FGFR3P5, PPP1R1A, CPSF1P1, TSPAN11, NBPF3, SYT9, RP11-632K20.2, BACH2, SLIT2, TTLL1, STON1-GTF2A1L, TMEM26, PGM5, ADGRL3, VASH1, PEG3, FAM184A, AC027612.6, TUBB2B, MFAP3L, CTNNA3, SYNPO2,
GOLGA8VP, RP11-318K12.3, GRPR, MRPS6, AC010091.1, KCNJ8, RP11-136C24.3, RASGRF2, PTPRD, PABPC5, TNNI3K, KCNMA1, MRGPRF, MLEC, RGS8, ZSCAN1, RGS5, JAM3, NUTM2A, ST6GALNAC6, ZFTA, TBC1D2B, KALRN, MTURN, IRS4,
ADCY4, CNTFR, SCN3A, PCBP3, ZNF275, TET1, LARGE1, TATDN2P3, ZNF423, CACNA1C, EFNB3, TP53TG3D, TUBA1A, BNC2, PCGF3, CYP2U1, NUTM2B, TBC1D14, DAAM2, SHC3, TMEM200C, RP11-815J4.6, SETMAR, LAMA2, DPT,
PODN, CACNG7, LDB2, FAM228A, TAFA5, JCAD, ACTG1P1, HSPA12B, SPDYE12, CCDC85A, MYOZ2, GOLM2, RAI2, XYLT1, SEMA5A, LRRC32, ERICH3, GASK1A, CBLN4, NRG2, SLC1A7, CPO, NCK2, MRPL9P1, IDS,
TMEM132B, THSD7A, DDIT4L, RP11-248C1.3, ZFP90, SSPN, FAM90A26, PRKG1, ENPP7P10, DIP2C, FOXG1, KCNH2, SERTM2, KCTD21, ZNF300P1, CDC14B, ASXL3, AC240274.1, MMRN1, FOXN3, SEMA3E, CH17-13I23.3, TRO, SPEM1, APOD,
PARP1P2, BEND3P3, NOS2, NXF4, DPY19L2, AC010731.4, IL17B, RUNX1T1, OR7E14P, CLVS2, AMD1P1, NEFL, IRAG1, ZCCHC12, HOXB3, IQSEC3, AF001550.9, SCN8A, NR2E3, CCDC181, ENPP7P8, NR2F1, SLC24A3, FXYD1, SCN2A,
CCDC74B, GDF7, RP11-903H12.5, OR10AB1P, ZNF705G, RP11-89K11.1, FAR2P2, TRPC5OS, ABCB4, TRIL, CBR3, RNASE4, CTD-2575K13.6, ZCCHC18, SEMA6A, KLF17P2, SPON1, SBSN, SIGLEC16, SFRP4, BAALC, CLEC3B, HSD17B6, RP11-748H22.1, PCBP4,
RP11-494K3.2, LGR5, DRICH1, RAB6C-AS1, LA16C-60H5.7, DCHS1, CA7, RP13-726E6.2, CRMP1, NPTX2, FREM1, APBA1, BRWD1P2, NPIPA8, PRICKLE2, ZNF256, TPBGL, LA16C-60G3.6, OR6E1P, SMAD1, ERICH6, CHL1, MYH2, GASK1B, DPYSL4,
PGR, LMOD1, ERMAP, NBPF7P, ATE1OSP, KDM4E, AC027682.1, ZNF512, PPP1R2P4, ISL1, IGSF22, UPP2, PLXNA4, ALDOB, OR2C3, GRID2, GLYATL1P2, KAT6B, WFIKKN2, FAM90A24, RARB, AC244489.1, ETNK2, SYT3, HSD3B1,
IGSF9B, CILP, RP11-294C11.11, SERGEF, RP11-553K23.2, ITGA9, HOXA9, MYADM, FXYD6, BTNL10P, MYL6B, PPP1R3A, FGF10, RP11-309L24.4, PPFIA2, CD27, GLUD2, CGNL1, SNCA, CCL27, KRTAP5-11, ACTG2, BBOF1, CTXN2, CLSTN2
